GO term: molybdopterin-synthase adenylyltransferase activity
Species: Pseudomonas aeruginosa PAO1
Database: Gene Ontology annotations
Description: Catalysis of the reaction: ATP [molybdopterin-synthase sulfur-carrier protein]-Gly-Gly = diphosphate [molybdopterin-synthase sulfur-carrier protein]-Gly-Gly-AMP.
Identifier: GO:0061605
Parent terms: is a adenylyltransferase activity
Aspect: molecular function
Evidence codes: IEA electronic annotation

Genes annotated directly (2):
- moeB (molybdopterin biosynthesis protein MoeB): enables, IEA
- PA2103 (molybdopterin biosynthesis protein MoeB): enables, IEA
